Organism: Homo sapiens
Source: Harmonizome dataset Pathway Commons Protein-Protein Interactions
Set type: interacting protein
Association: protein-protein associations from low-throughput or high-throughput protein-protein interaction data
Measurement: association by data aggregation

Genes (25):
SENP8 PLA2R1 UCHL1 USP7 USP15 BAG6 USP20 USP28 USP47 USP5 CRELD2 CEP70 PLA2G1B VCAN ALOX12 JOSD2 USP4 UCHL3 EPB41L3 CRMP1 SENP6 UCHL5 USP2 USP8 DCN

Gene list: PLA2G2A
phospholipase A2, group IIA (platelets, synovial fluid). The protein encoded by this gene is a member of the phospholipase A2 family (PLA2). PLA2s constitute a diverse family of enzymes with respect to sequence, function, localization, and divalent cation requirements. This gene product belongs to group II, which contains secreted form of PLA2, an extracellular enzyme that has a low molecular mass and requires calcium ions for catalysis. It catalyzes the hydrolysis of the sn-2 fatty acid acyl ester bond of phosphoglycerides, releasing free fatty acids and lysophospholipids, and thought to participate in the regulation of the phospholipid metabolism in biomembranes. Several alternatively spliced transcript variants with different 5' UTRs have been found for this gene.[provided by RefSeq, Sep 2009] (NCBI Entrez Gene Database, 5320)
Link: http://www.ncbi.nlm.nih.gov/gene/5320
